Cell type: macrophage, small intestine
Species: Homo sapiens
Database: Human Reference Atlas ASCT+B tables
Located in: Lamina propria/Gut associated lymphoid tissue (GALT)
Organ: small intestine

Gene markers (1):
- CD14 (CD14 molecule)

Protein markers (5):
- CD163 (CD163 molecule)
- CD68 (CD68 molecule)
- HLA-DR
- ITGAM (integrin subunit alpha M)
- MRC1 (mannose receptor C-type 1)
